Gene list: TG(20:3n6/22:5(7Z,10Z,13Z,16Z,19Z)/22:2(13Z,16Z))
Species: Homo sapiens
Database: Harmonizome dataset HMDB Metabolites of Enzymes
Link: http://www.hmdb.ca/metabolites/HMDB53979
Set type: metabolite
Association: protein-metabolite associations by manual literature curation
Measurement: association by literature curation

Genes (34):
- APOB (apolipoprotein B)
- PNPLA4 (patatin like domain 4, phospholipase and triacylglycerol lipase)
- APOA1 (apolipoprotein A1)
- APOA4 (apolipoprotein A4)
- MOGAT1 (monoacylglycerol O-acyltransferase 1)
- LPL (lipoprotein lipase)
- LIPA (lipase A, lysosomal acid type)
- CES1 (carboxylesterase 1)
- APOE (apolipoprotein E)
- MTTP (microsomal triglyceride transfer protein)
- PNPLA3 (patatin like domain 3, 1-acylglycerol-3-phosphate O-acyltransferase)
- PNLIP (pancreatic lipase)
- LIPE (lipase E, hormone sensitive type)
- APOA5 (apolipoprotein A5)
- SLC27A1 (solute carrier family 27 member 1)
- CD36 (CD36 molecule (CD36 blood group))
- P4HB (prolyl 4-hydroxylase subunit beta)
- MOGAT2 (monoacylglycerol O-acyltransferase 2)
- DGAT1 (diacylglycerol O-acyltransferase 1)
- APOC3 (apolipoprotein C3)
- CEL (carboxyl ester lipase)
- PNLIPRP1 (pancreatic lipase related protein 1)
- CPT2 (carnitine palmitoyltransferase 2)
- LIPG (lipase G, endothelial type)
- CPT1A (carnitine palmitoyltransferase 1A)
- MOGAT3 (monoacylglycerol O-acyltransferase 3)
- PNLIPRP2 (pancreatic lipase related protein 2 (gene/pseudogene))
- LIPC (lipase C, hepatic type)
- DGAT2 (diacylglycerol O-acyltransferase 2)
- CPT1B (carnitine palmitoyltransferase 1B)
- LIPF (lipase F, gastric type)
- CETP (cholesteryl ester transfer protein)
- PLB1 (phospholipase B1)
- MGLL (monoglyceride lipase)
